# tail (part 2 of 4)

Organism: Mus musculus
Source: Alliance of Genome Resources curated wild-type expression
Aspect: anatomical structure
Further genes annotated only to more specific terms: 565

Genes expressed here, continued:
- Lap3: (TS22, RNA in situ) PMID:14681479
- Hotair: (TS19, RT-PCR) PMID:21637793; (TS19, RNA in situ) PMID:21637793
- Taf8: (TS15, RT-PCR) PMID:28893950
- Smpx: (TS22, RNA in situ) PMID:14681479
- Sdhc: (TS22, RNA in situ) PMID:14681479
- Drd1: (TS22, RNA in situ) PMID:14681479
- D16Ertd472e: (TS22, RNA in situ) PMID:14681479
- Bdp1: (TS22, RNA in situ) PMID:14681479
- Ptpra: (TS19, RT-PCR) PMID:34244516; (TS22, RT-PCR) PMID:34244516; 1 more
- Suclg2: (TS22, RNA in situ) PMID:14681479
- Galk1: (TS22, RNA in situ) PMID:14681479
- Igf2bp1: (TS17, knock-in reporter) PMID:15121863; (TS17, RNA in situ) PMID:15121863; 1 more
- Ca1: (TS22, RNA in situ) PMID:14681479
- Hoxd8: (TS19, RT-PCR) PMID:21637793
- Gcat: (TS22, RNA in situ) PMID:14681479
- Dmbx1: (TS22, RNA in situ) PMID:14681479; (TS22, RNA in situ) PMID:17953485
- Slain1: (TS15, RNA in situ) PMID:16546155
- Pfkp: (TS22, RNA in situ) PMID:14681479
- Cfap298: (TS22, RNA in situ) PMID:12466854
- Gapdh (glyceraldehyde-3-phosphate dehydrogenase): (TS22, RNA in situ) PMID:14681479; (TS19, RT-PCR) PMID:19998061; 4 more
- Tecr: (TS22, RNA in situ) PMID:14681479
- Ephb6: (TS22, RNA in situ) PMID:14681479
- Tsnax: (TS23, RNA in situ) PMID:21267068
- Adh5: (TS22, RNA in situ) PMID:14681479
- Erg: (TS22, RNA in situ) PMID:14681479; (TS15, immunohistochemistry) PMID:21060730
- Chd8: (TS17, RNA in situ) PMID:15367660; (TS20, RNA in situ) PMID:30277262
- Adh7: (TS22, RNA in situ) PMID:14681479
- Papss2: (TS22, RNA in situ) PMID:14681479
- Ache: (TS22, RNA in situ) PMID:14681479; (TS23, RNA in situ) PMID:21267068
- Setd7: (TS22, RNA in situ) PMID:14681479
- Il10rb: (TS22, RNA in situ) PMID:14681479; (TS22, RNA in situ) PMID:12466854
- Neurog2: (TS22, RNA in situ) PMID:17953485; (TS22, RNA in situ) PMID:14681479
- Sulf1: (TS19, RNA in situ) PMID:18213582; (TS15, RNA in situ) PMID:18213582; 1 more
- Rflnb: (TS20, RT-PCR) PMID:34244516; (TS19, RT-PCR) PMID:34244516; 1 more
- Ntan1: (TS19, RNA in situ) PMID:10805755; (TS16, RNA in situ) PMID:10805755; 2 more
- Rnaset2b (ribonuclease T2B): (TS22, RNA in situ) PMID:14681479
- Eno3: (TS22, RNA in situ) PMID:14681479
- Nde1: (TS23, RNA in situ) PMID:21267068
- Hoxb9: (TS20, RT-PCR) PMID:9892669
- Fyn: (TS22, RNA in situ) PMID:14681479
- Igfbp5: (TS23, RNA in situ) PMID:21267068
- Cyp2j6: (TS22, RNA in situ) PMID:14681479
- Kcnj15: (TS22, RNA in situ) PMID:14681479
- Lpl: (TS22, RNA in situ) PMID:14681479
- Aff3: (TS22, RNA in situ) PMID:14681479
- Uhrf1: (TS19, RNA in situ) PMID:20059953
- Fgf11: (TS22, RNA in situ) PMID:14681479
- Col13a1 (collagen, type XIII, alpha 1): (TS23, RNA in situ) PMID:21267068
- Sdha: (TS22, RNA in situ) PMID:14681479
- Hey1: (TS17, RNA in situ) PMID:24146773; (TS17, RNA in situ) PMID:10403790; 5 more
- Col14a1: (TS20, RT-PCR) PMID:38461417
- Gsx1: (TS22, RNA in situ) PMID:14681479
- Adsl: (TS22, RNA in situ) PMID:14681479
- Ifnar2: (TS22, RNA in situ) PMID:12466854
- Manba: (TS22, RNA in situ) PMID:14681479
- Atp5pb: (TS22, RNA in situ) PMID:14681479
- Ube3b: (TS22, RNA in situ) PMID:14681479
- Spry2: (TS20, RNA in situ) PMID:11960706; (TS17, RNA in situ) PMID:10498682; 2 more
- Pde1b: (TS22, RNA in situ) PMID:17953485; (TS22, RNA in situ) PMID:14681479
- Phyh: (TS22, RNA in situ) PMID:14681479
- Fgfr1: (TS22, RNA in situ) PMID:14681479
- Cnot6: (TS22, RNA in situ) PMID:14681479
- Ifngr2: (TS22, RNA in situ) PMID:12466854; (TS22, RNA in situ) PMID:14681479
- Foxl2 (forkhead box L2): (TS22, RT-PCR) PMID:26134413; (TS22, western) PMID:26134413
- Cbfb: (TS22, RNA in situ) PMID:14681479
- Mapk8ip2: (TS22, RNA in situ) PMID:14681479
- Ndel1: (TS22, RNA in situ) PMID:14681479
- Jade1: (TS20, knock-in reporter) PMID:14612400
- Akap8: (TS22, RNA in situ) PMID:14681479
- Ext1: (TS22, RNA in situ) PMID:14681479; (TS21, RNA in situ) PMID:10878610; 2 more
- Hk2: (TS22, RNA in situ) PMID:14681479
- Sall4: (TS17, knock-in reporter) PMID:30401915; (TS20, RNA in situ) PMID:30401915; 12 more
- Zfp180: (TS19, RNA in situ) PMID:20059953
- Atp5pf: (TS22, RNA in situ) PMID:14681479; (TS22, RNA in situ) PMID:12466854
- Plagl1 (pleiomorphic adenoma gene-like 1): (TS21, knock-in reporter) PMID:15647320
- Itga4: (TS22, RNA in situ) PMID:14681479
- G3bp1: (TS22, RNA in situ) PMID:14681479
- B3gat3: (TS22, RNA in situ) PMID:14681479
- Alx4: (TS22, RNA in situ) PMID:14681479
- Syt2: (TS22, RNA in situ) PMID:14681479
- Tacr3 (tachykinin receptor 3): (TS22, RNA in situ) PMID:14681479
- Phc1: (TS22, RNA in situ) PMID:14681479
- Atrx (ATRX, chromatin remodeler): (TS19, RNA in situ) PMID:21672208; (TS20, RNA in situ) PMID:21672208; 1 more
- Parva: (TS22, RNA in situ) PMID:14681479
- Foxb1: (TS15, RNA in situ) PMID:20059953; (TS15, RNA in situ) PMID:24146773
- Wnt8a: (TS22, RNA in situ) PMID:14681479
- Rspo3: (TS17, RNA in situ) PMID:16963017; (TS15, RNA in situ) PMID:16963017; 2 more
- Vcam1: (TS23, RNA in situ) PMID:8522070
- Hes7 (hes family bHLH transcription factor 7): (TS19, RNA in situ) PMID:20059953; (TS15, RNA in situ) PMID:16412699; 3 more
- Cox6b1: (TS22, RNA in situ) PMID:14681479
- Gstm5: (TS22, RNA in situ) PMID:14681479
- Dab1: (TS22, RNA in situ) PMID:14681479
- E2f6: (TS22, RNA in situ) PMID:14681479
- Tnni3: (TS22, RNA in situ) PMID:14681479
- Irx2: (TS22, RNA in situ) PMID:14681479
- St6gal1: (TS22, RNA in situ) PMID:14681479
- Col18a1: (TS22, RNA in situ) PMID:14681479
- Pwp2: (TS22, RNA in situ) PMID:12466854
- Anpep: (TS22, RNA in situ) PMID:14681479
- Hnrnpdl (heterogeneous nuclear ribonucleoprotein D-like): (TS22, RNA in situ) PMID:14681479
- Cdh20: (TS22, RNA in situ) PMID:14681479
- Idh2: (TS22, RNA in situ) PMID:14681479
- Cask: (TS22, RNA in situ) PMID:14681479
- Plxdc2 (plexin domain containing 2): (TS15, knock-in reporter) PMID:17280871
- Ephb2: (TS22, RNA in situ) PMID:14681479
- Hspg2: (TS16, immunohistochemistry) PMID:8951060
- Pcsk1n: (TS22, RNA in situ) PMID:14681479
- Dnmt1: (TS22, RNA in situ) PMID:14681479
- Galnt17: (TS22, RNA in situ) PMID:14681479
- Aurkaip1: (TS22, RNA in situ) PMID:14681479
- Etv6: (TS22, RNA in situ) PMID:14681479
- Pura: (TS22, RNA in situ) PMID:14681479
- Smpd2: (TS22, RNA in situ) PMID:14681479
- Daam2: (TS20, RNA in situ) PMID:15533824
- Asns (asparagine synthetase): (TS22, RNA in situ) PMID:14681479
- Hoxc5: (TS19, RNA in situ) PMID:24146773; (TS19, RNA in situ) PMID:20059953; 2 more
- Ezh1: (TS15, RNA in situ) PMID:12781685
- Spast: (TS22, RNA in situ) PMID:14681479
- Ppt1: (TS22, RNA in situ) PMID:14681479
- Pigv: (TS22, RNA in situ) PMID:14681479
- Uqcrc1: (TS22, RNA in situ) PMID:14681479
- Cyp26b1: (TS22, RNA in situ) PMID:14681479
- Tbk1: (TS22, RNA in situ) PMID:14681479
- Asl: (TS22, RNA in situ) PMID:14681479
- Agk: (TS22, RNA in situ) PMID:14681479
- Mycn: (TS19, knock-in reporter) PMID:24397388
- Runx2: (TS28, western) PMID:24862038; (TS28, RT-PCR) PMID:24862038; 1 more
- Trp53inp1 (transformation related protein 53 inducible nuclear protein 1): (TS22, RNA in situ) PMID:14681479
- Pkm: (TS22, RNA in situ) PMID:14681479
- Lrig1: (TS22, RNA in situ) PMID:14681479
- Pnpo (pyridoxine 5'-phosphate oxidase): (TS22, RNA in situ) PMID:14681479
- Pde4b: (TS22, RNA in situ) PMID:14681479
- Bcan (brevican): (TS22, RNA in situ) PMID:17953485; (TS22, RNA in situ) PMID:14681479
- Ptgds: (TS22, RNA in situ) PMID:14681479
- Fkbp3: (TS22, RNA in situ) PMID:14681479
- Neurod4: (TS22, RNA in situ) PMID:17953485
- Hnf1b: (TS22, RNA in situ) PMID:14681479
- Tmem204: (TS24, RNA in situ) PMID:20439428
- Acox1: (TS22, RNA in situ) PMID:14681479; (TS19, RT-PCR) PMID:37569637
- Xpo1: (TS22, RNA in situ) PMID:14681479
- Polr2l: (TS22, RNA in situ) PMID:14681479
- Arid1a: (TS17, RNA in situ) PMID:21647563; (TS22, RNA in situ) PMID:14681479
- Zfp42: (TS15, RNA in situ) PMID:20059953
- Tsc22d1: (TS22, RNA in situ) PMID:14681479
- Foxd2os: (TS20, RT-PCR) PMID:38461417
- Elk1: (TS22, RNA in situ) PMID:14681479
- Pdgfa (platelet derived growth factor, alpha): (TS15, knock-in reporter) PMID:25166724
- Sbk1: (TS22, RNA in situ) PMID:14681479
- S100b: (TS22, RNA in situ) PMID:14681479
- Cux1: (TS22, RNA in situ) PMID:14681479
- P2rx3: (TS15, immunohistochemistry) PMID:12351197
- Pcp4: (TS22, RNA in situ) PMID:14681479
- Tert: (TS18, RNA in situ) PMID:9724727
- St3gal1: (TS22, RNA in situ) PMID:14681479
- Nkd2: (TS15, RNA in situ) PMID:20059953; (TS17, RNA in situ) PMID:20059953; 2 more
- Atf6b: (TS22, RNA in situ) PMID:14681479; (TS17, RNA in situ) PMID:20059953
- Msgn1: (TS19, RNA in situ) PMID:10837126; (TS17, RT-PCR) PMID:30661984; 1 more
- Wnt9b: (TS19, RNA in situ) PMID:35831952
- Cnot1: (TS22, RNA in situ) PMID:14681479
- Pak1: (TS22, RNA in situ) PMID:14681479
- Mtpn: (TS22, RNA in situ) PMID:14681479
- Dlk1: (TS22, RNA in situ) PMID:14681479
- Cdx2: (TS17, RT-PCR) PMID:30661984; (TS15, RNA in situ) PMID:20059953; 5 more
- Glul: (TS22, RNA in situ) PMID:14681479
- Pcdh9 (protocadherin 9): (TS22, RNA in situ) PMID:14681479
- Kmt2d: (TS22, RNA in situ) PMID:14681479
- Sema3a: (TS22, RNA in situ) PMID:14681479
- Sars2: (TS22, RNA in situ) PMID:14681479
- Col27a1: (TS27, western) PMID:12766169
- Tnmd: (TS24, RNA in situ) PMID:19235716
- Sem1: (TS22, RNA in situ) PMID:14681479
- Efnb1: (TS22, RNA in situ) PMID:14681479
- Dkk3: (TS22, RNA in situ) PMID:14681479
- Cetn3: (TS23, RNA in situ) PMID:21267068
- Col11a1: (TS26, northern) PMID:8563024; (TS20, RT-PCR) PMID:38461417; 2 more
- Cdk5: (TS22, RNA in situ) PMID:14681479
- Abcf3: (TS23, RNA in situ) PMID:21267068
- Ddah1: (TS20, RNA in situ) PMID:19757398
- Fgf4: (TS17, RNA in situ) PMID:10021340
- Foxd1: (TS22, RNA in situ) PMID:14681479
- Ckap4 (cytoskeleton-associated protein 4): (TS22, RT-PCR) PMID:34244516; (TS19, RT-PCR) PMID:34244516; 1 more
- Pde6d: (TS22, RNA in situ) PMID:14681479
- Slc27a1 (solute carrier family 27 (fatty acid transporter), member 1): (TS22, RNA in situ) PMID:14681479
- Bambi: (TS22, RNA in situ) PMID:14681479
- Ooep: (TS22, RNA in situ) PMID:14681479
- Rnf11: (TS22, RNA in situ) PMID:14681479
- Fgf14: (TS22, RNA in situ) PMID:14681479; (TS22, RNA in situ) PMID:17953485
- Des (desmin): (TS23, immunohistochemistry) PMID:27565725
- Elovl5: (TS22, RNA in situ) PMID:14681479
- Fmo2: (TS22, RNA in situ) PMID:14681479
- Map2k6: (TS22, RNA in situ) PMID:14681479
- Ndufa6: (TS22, RNA in situ) PMID:14681479
- Memo1 (mediator of cell motility 1): (TS22, RNA in situ) PMID:14681479; (TS22, RNA in situ) PMID:12466854
- Pde3a: (TS22, RNA in situ) PMID:14681479
- Igf2r: (TS22, RT-PCR) PMID:34244516; (TS19, RT-PCR) PMID:34244516; 2 more
- Ptma: (TS15, RNA in situ) PMID:7851522; (TS17, RNA in situ) PMID:7851522
- Gng10: (TS23, RNA in situ) PMID:21267068
- Sat1: (TS22, RNA in situ) PMID:14681479
- Pcx (pyruvate carboxylase): (TS22, RNA in situ) PMID:14681479
- Kif11: (TS22, RNA in situ) PMID:14681479
- Ppp2r1a (protein phosphatase 2, regulatory subunit A, alpha): (TS22, RNA in situ) PMID:14681479
- Tmem176b: (TS22, RNA in situ) PMID:14681479
- Hdac2: (TS22, western) PMID:25329411
- Prdx6b: (TS22, RNA in situ) PMID:14681479
- Msn: (TS23, RNA in situ) PMID:21267068
- Ptgis: (TS22, RNA in situ) PMID:14681479
- Ninj1: (TS23, RNA in situ) PMID:21267068
- Adam19: (TS19, RNA in situ) PMID:9622634
- Maoa (monoamine oxidase A): (TS22, RNA in situ) PMID:14681479
- Kcnq1: (TS20, RT-PCR) PMID:9799609; (TS27, RT-PCR) PMID:9799609
- Aass: (TS22, RNA in situ) PMID:14681479
- Ndrg2: (TS17, RNA in situ) PMID:22819676; (TS22, RNA in situ) PMID:14681479; 2 more
- Ror2: (TS19, RNA in situ) PMID:19785987; (TS17, RNA in situ) PMID:19785987; 2 more
- Trpm2: (TS22, RNA in situ) PMID:12466854
- Meis2 (Meis homeobox 2): (TS22, RNA in situ) PMID:14681479
- Setd5: (TS22, RNA in situ) PMID:14681479
- Atp5pd: (TS22, RNA in situ) PMID:14681479
- Lnpk: (TS19, RT-PCR) PMID:21637793
- Aldh1a2: (TS22, RNA in situ) PMID:14681479
- Slc22a17: (TS22, RNA in situ) PMID:14681479
- Elk3: (TS22, RNA in situ) PMID:14681479
- Ren1 (renin 1 structural): (TS19, RT-PCR) PMID:19998061; (TS20, RT-PCR) PMID:19998061; 3 more
- Fads1: (TS22, RNA in situ) PMID:14681479
- Glis1: (TS17, RNA in situ) PMID:12385751
- Vangl2: (TS17, RNA in situ) PMID:16487141
- Gdf1: (TS15, RNA in situ) PMID:11071769
- Rax: (TS22, RNA in situ) PMID:14681479; (TS22, RNA in situ) PMID:17953485
- P4ha2: (TS28, RT-PCR) PMID:41999892
- Bco1: (TS22, RNA in situ) PMID:14681479
- Abat: (TS22, RNA in situ) PMID:14681479
- Mageh1: (TS22, RNA in situ) PMID:14681479; (TS23, RNA in situ) PMID:21267068
- Rps3a1: (TS15, RT-PCR) PMID:28893950
- Slc18a2: (TS22, RNA in situ) PMID:14681479
- Sfrp2: (TS22, RNA in situ) PMID:14681479
- Cdca5: (TS22, RNA in situ) PMID:14681479
- Ifit1: (TS22, RNA in situ) PMID:14681479
- Ctps2: (TS22, RNA in situ) PMID:14681479
- Msto1: (TS22, RNA in situ) PMID:14681479
- Gas5: (TS22, RNA in situ) PMID:14681479; (TS15, RT-PCR) PMID:28893950
- Elovl6: (TS22, RNA in situ) PMID:14681479
- Ddrgk1: (TS20, knock-in reporter) PMID:24194600
- Snhg8 (small nucleolar RNA host gene 8): (TS22, RNA in situ) PMID:14681479
- Dicer1 (dicer 1, ribonuclease type III): (TS22, RNA in situ) PMID:14681479
- Strn4: (TS23, RNA in situ) PMID:21267068
- Nsdhl: (TS22, RNA in situ) PMID:14681479
- Zfp423 (zinc finger protein 423): (TS15, RNA in situ) PMID:15048087; (TS17, RNA in situ) PMID:15048087; 3 more
- Grin1: (TS22, RNA in situ) PMID:14681479; (TS22, RNA in situ) PMID:17953485
- Adcy3: (TS22, RNA in situ) PMID:14681479
- Wtip (WT1 interacting protein): (TS15, RNA in situ) PMID:19785987; (TS19, RNA in situ) PMID:19785987; 1 more
- Dlx2 (distal-less homeobox 2): (TS22, RNA in situ) PMID:14681479
- Tkt: (TS22, RNA in situ) PMID:14681479
- Hmgcr: (TS19, RNA in situ) PMID:12829805
- Adar: (TS22, RNA in situ) PMID:14681479
- Ptgs1: (TS22, RNA in situ) PMID:14681479
- Sv2a: (TS22, RNA in situ) PMID:14681479
- Cdkn1c: (TS22, RNA in situ) PMID:14681479; (TS15, RT-PCR) PMID:28893950
- Atp1a2: (TS22, RNA in situ) PMID:14681479
- Med14 (mediator complex subunit 14): (TS22, RNA in situ) PMID:14681479
- Ak3: (TS22, RNA in situ) PMID:14681479
- Arnt: (TS20, immunohistochemistry) PMID:11074397
- Epcam: (TS22, RNA in situ) PMID:14681479
- Myh10: (TS23, RNA in situ) PMID:21267068
- Ppm1f: (TS23, RNA in situ) PMID:21267068
- Cdk4: (TS22, RNA in situ) PMID:14681479
- Otx1: (TS22, RNA in situ) PMID:14681479; (TS22, RNA in situ) PMID:17953485
- Rfx7: (TS22, RNA in situ) PMID:14681479
- Syt11: (TS22, RNA in situ) PMID:14681479
- Hap1: (TS22, RNA in situ) PMID:14681479
- Spry4: (TS17, RNA in situ) PMID:10498682; (TS17, RNA in situ) PMID:10769235; 4 more
- Adk: (TS22, RNA in situ) PMID:14681479
- Lcat: (TS22, RNA in situ) PMID:14681479
- Gpx1: (TS22, RNA in situ) PMID:14681479; (TS21, RNA in situ) PMID:15789223
- Nacc2: (TS23, RNA in situ) PMID:21267068
- Sp5: (TS17, RNA in situ) PMID:20059953; (TS21, RNA in situ) PMID:11071760; 2 more
- Gls: (TS22, RNA in situ) PMID:14681479
- Cdh19: (TS22, RNA in situ) PMID:14681479
- Pitx2: (TS22, RNA in situ) PMID:14681479
- Atp1b1: (TS22, RNA in situ) PMID:14681479
- Pbk: (TS22, RNA in situ) PMID:14681479
- Acot1: (TS22, RNA in situ) PMID:14681479
- Aldoc: (TS22, RNA in situ) PMID:14681479
- Ide: (TS22, RNA in situ) PMID:14681479
- Lta4h: (TS22, RNA in situ) PMID:14681479
- Hey2: (TS15, RT-PCR) PMID:28893950
- Inka1: (TS23, knock-in reporter) PMID:20175189; (TS28, RT-PCR) PMID:20175189
- Por: (TS22, RNA in situ) PMID:14681479
- Mafb: (TS22, RNA in situ) PMID:14681479
- Pip5k1a: (TS22, RNA in situ) PMID:14681479
- Nkd1: (TS17, RNA in situ) PMID:15511637
- Chkb (choline kinase beta): (TS22, RNA in situ) PMID:14681479
- Hoxd3: (TS17, RNA in situ) PMID:20059953; (TS17, RNA in situ) PMID:24146773; 2 more
- Mthfsl (5, 10-methenyltetrahydrofolate synthetase-like): (TS22, RNA in situ) PMID:14681479
- Bhlhe40: (TS15, RNA in situ) PMID:11741941
- Ca11: (TS22, RNA in situ) PMID:14681479
- Chrm4: (TS22, RNA in situ) PMID:14681479
- Sparc: (TS19, RT-PCR) PMID:34244516; (TS22, RT-PCR) PMID:34244516; 1 more
- Cox6a2: (TS22, RNA in situ) PMID:14681479
- Ckb: (TS22, RNA in situ) PMID:14681479
- Tmem50b: (TS22, RNA in situ) PMID:14681479; (TS15, RNA in situ) PMID:12466855
- Qrfprl: (TS22, RNA in situ) PMID:14681479
- Fth1: (TS22, RNA in situ) PMID:14681479
- Akr1b1: (TS22, RNA in situ) PMID:14681479
- Fzd10: (TS15, RNA in situ) PMID:19056517; (TS22, RNA in situ) PMID:14681479; 1 more
- Cndp1: (TS22, RNA in situ) PMID:14681479
- Inpp4b: (TS22, RNA in situ) PMID:14681479
- Art5: (TS22, RNA in situ) PMID:14681479
- Crtc2: (TS22, RNA in situ) PMID:14681479
- Pdk1 (pyruvate dehydrogenase kinase, isoenzyme 1): (TS22, RNA in situ) PMID:14681479
- Tacr1 (tachykinin receptor 1): (TS22, RNA in situ) PMID:14681479
- Trappc10: (TS22, RNA in situ) PMID:14681479
- Pak4: (TS22, RNA in situ) PMID:14681479
- Siah1b: (TS22, RNA in situ) PMID:14681479
- Pisd: (TS22, RNA in situ) PMID:14681479
- Ptpru: (TS22, RNA in situ) PMID:14681479
- Cbr3: (TS22, RNA in situ) PMID:12466854
- Bckdhb: (TS22, RNA in situ) PMID:14681479
- Tnnt1: (TS20, RNA in situ) PMID:11331973; (TS21, RNA in situ) PMID:11331973
- Acss2: (TS22, RNA in situ) PMID:14681479
- Cfap410: (TS22, RNA in situ) PMID:14681479; (TS22, RNA in situ) PMID:12466854
- Lamc1: (TS22, RNA in situ) PMID:14681479
- Kmt5b: (TS24, RNA in situ) PMID:36897941; (TS21, RNA in situ) PMID:36897941; 1 more
- Gmpr: (TS22, RNA in situ) PMID:14681479
- Nedd4: (TS23, RNA in situ) PMID:21267068
- Nt5c2: (TS22, RNA in situ) PMID:14681479
- Pimreg: (TS23, RNA in situ) PMID:21267068
- Dbn1: (TS20, knock-in reporter) PMID:24194600
- Fgf6 (fibroblast growth factor 6): (TS22, RNA in situ) PMID:14681479
- Kdr: (TS18, RT-PCR) PMID:10529424; (TS24, immunohistochemistry) PMID:41015105; 3 more
- Plxnb2: (TS22, RNA in situ) PMID:14681479
- Ndufa7: (TS22, RNA in situ) PMID:14681479
- Unc45a: (TS23, RNA in situ) PMID:21267068
- Abca8b: (TS22, RNA in situ) PMID:14681479
- Dpysl3 (dihydropyrimidinase-like 3): (TS22, RNA in situ) PMID:14681479
- Taf9: (TS15, RT-PCR) PMID:28893950
- Cdk1: (TS22, RNA in situ) PMID:14681479
- Nars1: (TS22, RNA in situ) PMID:14681479
- Cdk5r1: (TS22, RNA in situ) PMID:14681479
- Elf1: (TS22, RNA in situ) PMID:14681479
- App: (TS22, RNA in situ) PMID:14681479; (TS22, RNA in situ) PMID:12466854
- Aff4: (TS22, RNA in situ) PMID:14681479
- Mxd1: (TS22, RNA in situ) PMID:14681479
- Trp53bp2: (TS22, RNA in situ) PMID:14681479
- Nfia: (TS22, RNA in situ) PMID:14681479
- Cdo1: (TS22, RNA in situ) PMID:14681479
- Gars1 (glycyl-tRNA synthetase 1): (TS22, RNA in situ) PMID:14681479
- Ppox: (TS22, RNA in situ) PMID:14681479
- Slc27a6: (TS22, RNA in situ) PMID:14681479
- Camk2g: (TS22, RNA in situ) PMID:14681479
- Dgat2: (TS22, RNA in situ) PMID:14681479
- Kpna4: (TS22, RNA in situ) PMID:14681479
- Hepacam: (TS22, RNA in situ) PMID:14681479; (TS22, RNA in situ) PMID:17953485
- Impa2: (TS22, RNA in situ) PMID:14681479
- Pld3 (phospholipase D family member 3): (TS22, RNA in situ) PMID:14681479
- Slx9: (TS22, RNA in situ) PMID:12466854
- Ptprd: (TS22, RNA in situ) PMID:14681479
- Rara: (TS22, RNA in situ) PMID:14681479
- Nfkbib: (TS17, RNA in situ) PMID:20059953; (TS19, RNA in situ) PMID:20059953
- H2bc4 (H2B clustered histone 4): (TS22, RNA in situ) PMID:14681479
- Hs6st1: (TS22, RNA in situ) PMID:14681479
- Gucy1a1: (TS22, RNA in situ) PMID:14681479
- Mthfd2: (TS22, RNA in situ) PMID:14681479
- Arx: (TS22, RNA in situ) PMID:17953485; (TS22, RNA in situ) PMID:14681479
- Dusp14: (TS22, RNA in situ) PMID:14681479
- Ddah2: (TS22, RNA in situ) PMID:14681479
- Septin7: (TS22, RNA in situ) PMID:14681479
- Cox5b-ps (cytochrome c oxidase subunit 5B, pseudogene): (TS22, RNA in situ) PMID:14681479
- Lipg: (TS22, RNA in situ) PMID:14681479
- Prrx1: (TS22, RNA in situ) PMID:14681479
- Wnt5a: (TS15, RNA in situ) PMID:35831952; (TS17, RNA in situ) PMID:9415428; 2 more
- Rtn2: (TS22, RNA in situ) PMID:14681479
- Dlg1: (TS17, immunohistochemistry) PMID:11238884; (TS17, knock-in reporter) PMID:11238884
- Golga4: (TS22, RNA in situ) PMID:14681479
- Hoxd1 (homeobox D1): (TS19, RNA in situ) PMID:11731253; (TS15, RNA in situ) PMID:35770682
- Kif15: (TS22, RNA in situ) PMID:14681479
- Nfrkb: (TS22, RNA in situ) PMID:14681479
- Aebp1: (TS22, RNA in situ) PMID:14681479
- Plod2: (TS22, RNA in situ) PMID:14681479; (TS15, RNA in situ) PMID:16996725
- Septin5: (TS22, RNA in situ) PMID:14681479
- Tle4: (TS19, RNA in situ) PMID:20059953; (TS15, RNA in situ) PMID:20059953; 1 more
- H2-T10 (histocompatibility 2, T region locus 10): (TS23, RNA in situ) PMID:21267068
- Rbm10: (TS17, RNA in situ) PMID:20451169; (TS15, RNA in situ) PMID:20451169; 1 more
- Papss1: (TS22, RNA in situ) PMID:14681479
- Sprr1a: (TS22, RNA in situ) PMID:14681479
- Gad2: (TS22, RNA in situ) PMID:17953485; (TS22, RNA in situ) PMID:14681479
- Islr2: (TS22, RNA in situ) PMID:14681479
- Tle3: (TS22, RNA in situ) PMID:14681479
- Ahcy: (TS22, RNA in situ) PMID:14681479
- Pdia3: (TS22, RT-PCR) PMID:34244516; (TS20, RT-PCR) PMID:34244516; 1 more
- Syt1: (TS22, RNA in situ) PMID:14681479
- Btf3: (TS22, RNA in situ) PMID:14681479
- Mtr: (TS22, RNA in situ) PMID:14681479
- Efna1: (TS19, RNA in situ) PMID:16466970; (TS17, RNA in situ) PMID:35299237; 3 more
- Pkia: (TS22, RNA in situ) PMID:14681479
- Taf1: (TS17, RNA in situ) PMID:24146773; (TS17, RNA in situ) PMID:20059953; 1 more
- Kifc5b: (TS22, RNA in situ) PMID:14681479
- Gsta13 (glutathione S-transferase alpha 13): (TS22, RNA in situ) PMID:14681479
- Hsd3b4: (TS22, RNA in situ) PMID:14681479
- Thbs1 (thrombospondin 1): (TS25, RNA in situ) PMID:8400410
- Abca6: (TS22, RNA in situ) PMID:14681479
- Hpgds: (TS22, RNA in situ) PMID:14681479
- Enpp2: (TS22, RNA in situ) PMID:14681479
- Egr1: (TS15, RT-PCR) PMID:28893950
- Gch1: (TS22, RNA in situ) PMID:14681479
- Abca9: (TS22, RNA in situ) PMID:14681479
- Prim2: (TS22, RNA in situ) PMID:14681479
- Cdkn1a: (TS15, RT-PCR) PMID:28893950; (TS22, RNA in situ) PMID:14681479
- Atm: (TS22, RNA in situ) PMID:14681479
- Hoxa13: (TS19, RNA in situ) PMID:26238020
- Mir27b: (TS17, RNA in situ) PMID:19666532
- Zfp11: (TS15, RNA in situ) PMID:20059953
- Abcd3: (TS22, RNA in situ) PMID:14681479
- Dkk1: (TS22, RNA in situ) PMID:14681479; (TS15, RT-PCR) PMID:28893950
- Hoxa6 (homeobox A6): (TS15, RNA in situ) PMID:20059953
- Dgkg: (TS22, RNA in situ) PMID:14681479
- Pold1: (TS22, RNA in situ) PMID:14681479
- Tmed2: (TS15, RNA in situ) PMID:20178780
- Idh3g: (TS22, RNA in situ) PMID:14681479
- Srm: (TS22, RNA in situ) PMID:14681479
- Epha3: (TS22, RNA in situ) PMID:14681479
- Mup4: (TS23, RNA in situ) PMID:21267068
- Yaf2: (TS17, RNA in situ) PMID:20059953
- Gys1: (TS22, RNA in situ) PMID:14681479
- Ccn2: (TS28, RT-PCR) PMID:20877562; (TS24, RNA in situ) PMID:27734361
- Mib1: (TS17, RNA in situ) PMID:15824097; (TS15, RNA in situ) PMID:15824097
- Cox5b: (TS22, RNA in situ) PMID:14681479
- Ripply3: (TS22, RNA in situ) PMID:12466854
- Acsl5: (TS22, RNA in situ) PMID:14681479
- Smad2: (TS17, RNA in situ) PMID:8756346
- Dusp10: (TS22, RNA in situ) PMID:14681479
- Galnt18: (TS22, RNA in situ) PMID:14681479
- Macroh2a1: (TS22, RNA in situ) PMID:14681479
- Slfn3: (TS22, RNA in situ) PMID:14681479
- Mthfs: (TS22, RNA in situ) PMID:14681479
- mt-Atp6: (TS22, RNA in situ) PMID:14681479
- Abcc4: (TS22, RNA in situ) PMID:14681479
- Tcf7: (TS22, RNA in situ) PMID:14681479
- Akr1b8 (aldo-keto reductase family 1, member B8): (TS22, RNA in situ) PMID:14681479
- Mtmr7: (TS22, RNA in situ) PMID:14681479
- Pax3: (TS18, RT-PCR) PMID:8681797; (TS19, RNA in situ) PMID:8155581; 3 more
- Tcf15: (TS17, RNA in situ) PMID:17572911
- Nfil3: (TS17, RNA in situ) PMID:24146773; (TS17, RNA in situ) PMID:20059953; 4 more
- Tmprss15: (TS22, RNA in situ) PMID:12466854
- Fgf9: (TS22, RNA in situ) PMID:14681479; (TS17, RNA in situ) PMID:10769235
- Mccc1: (TS22, RNA in situ) PMID:14681479
- Myoz2: (TS23, RNA in situ) PMID:21267068
- Cox5a: (TS22, RNA in situ) PMID:14681479
- Atp5mc3: (TS22, RNA in situ) PMID:14681479
- Myod1: (TS22, western) PMID:25329411; (TS22, RNA in situ) PMID:14681479; 2 more
- Col6a3: (TS28, immunohistochemistry) PMID:24563484
- Hoxd13: (TS19, RT-PCR) PMID:21637793; (TS17, RNA in situ) PMID:23749471; 3 more
- Cryzl1: (TS22, RNA in situ) PMID:14681479
- Taldo1: (TS22, RNA in situ) PMID:14681479
- Fgfr2: (TS22, RNA in situ) PMID:14681479
- Glce: (TS22, RNA in situ) PMID:14681479
- Cnn3: (TS23, RNA in situ) PMID:21267068
- Prelid2: (TS15, RNA in situ) PMID:19847657; (TS17, RNA in situ) PMID:19847657
- Mlkl: (TS24, western) PMID:29203883
- Fech: (TS22, RNA in situ) PMID:14681479
- Pycr1: (TS22, RNA in situ) PMID:14681479
- Chst15: (TS22, RNA in situ) PMID:14681479
- Ghrl: (TS22, RNA in situ) PMID:14681479
- Hars1: (TS22, RNA in situ) PMID:14681479
- Srebf1: (TS22, RNA in situ) PMID:14681479
- Pax9: (TS15, RNA in situ) PMID:7649395; (TS17, RNA in situ) PMID:7649395; 1 more
- Zfp788: (TS22, RNA in situ) PMID:14681479
- Rnaset2a: (TS22, RNA in situ) PMID:14681479
- Ca15: (TS22, RNA in situ) PMID:14681479

Identifier: EMAPA:16748
Parent terms: is a appendage
Child terms with annotated genes: tail mesenchyme (608); tail nervous system (176); tail skeleton (202); tail surface ectoderm (14); tail blood vessel (4); tail skin (5); tail muscle (3)
